BATF3 (basic leucine zipper ATF-like transcription factor 3)
Homo sapiens, ChEA3 tissue library, colon

Content: genes co-expressed with the factor in samples of this tissue

Co-expressed genes (300):
TRAF1, OXCT2, IL18BP, ADPRH, ICAM1, CREM, CD1E, HAVCR2, CD40, TMEM273, RNF144B, NFKBID, HLA-DPA1, HGF, KMO, CXCL16, BID, EBI3, SLAMF8, C17orf107, FAM110A, ZNF366, COL23A1, SLAMF7, NFKBIE,
SMOX, CLEC9A, FCER1G, GNA15, SEPTIN4, MAP3K8, NR4A3, CD1C, C10orf55, FLT3, WDR91, CYTIP, TTYH2, RPL32P1, NINJ1, MSC, RP11-216L13.16, LY9, TIFAB, HIC1, CSTP2, CMTM7, SLC43A3, GOLGA2P1, CLEC1A,
RNASE6, CYSLTR2, CLEC10A, GPR183, CCL2, RP13-228J13.8, RTN1, GPR132, CSF1R, PTGER2, RUFY4, HLA-DOA, HLA-DPB1, CEBPB, FCER1A, C1orf162, TICAM2, THY1, SAMSN1, ARID5A, CD83, MRPL52, MMP19, P2RY6, P2RY10,
SERPINE4P, PTGS2, IL15RA, HLA-DQB2, BATF, C10orf71, CCL4, HLA-DMB, LRRC18, TSPO, ELMO1, MPEG1, ZNF771, CIITA, CLEC3B, CYRIA, TPST2, PHACTR1, PTPRE, STIM2, ETV7, OR2T2, KRTAP9-4, IL10RA, HLA-DPA2,
CD207, EGR2, MRPL37P1, RIPK2, GGT5, C2CD4A, XCR1, KCTD9P1, CD74, CCN4, SNRNP40, EHD1, IGKV1-39, VAMP5, CSF2RA, TNF, MEI1, SEMA4A, IGFLR1, TYROBP, LDLRAD4, AGGF1P7, RP11-404F10.6, SRD5A3, ANTKMT,
CCL22, CDK9, NOS3, WDFY4, GRB2, CHEK2P4, HAPLN3, UBE2E2, CLEC4F, PMP22, OR9Q2, CXCR3, DSE, PHACTR2P1, MCUB, SRPRB, ABI3, BACC1, SCN4B, AIF1, KRTAP10-13P, FOXS1, HSP90AB4P, TMEM131L, NNMT,
AC092170.1, XIRP1, KLHDC7B, OR5M5P, SLAMF1, SERPINB9, TNFSF8, NR4A2, ATP8B4, RPEP5, OR52J1P, OR13C4, CXCR4, BLVRA, MIIP, LTA, HLA-DQB1, NPM1P13, SSR3, TMEM185B, IFFO1, PFDN2, CD52, TOP3A, RP11-61L23.2,
DTNBP1, U2AF1, USP36, COMMD5, WNT1, VAC14, GEMIN7, RP11-142L4.2, FCGR2C, SMAP2, HGH1, SERPINB8, KRT18P55, LTC4S, LSM7, TM9SF1, CCL4L2, MAGEH1, PML, ATP6V1F, MIF, C1orf122, VSIG4, CD4, MTND5P23,
IL3RA, BTN2A2, HLA-DMA, BHLHA15, ADPGK, PET100, AC005014.5, SLC31A2, PIP4P2, GNG10, CRLF2, NRROS, CD209, KCNA3, ELL, TMEM11, IGKV3D-15, CD80, CTD-2370N5.3, RAMP2, CD1B, TRABD, TIGAR, CTLA4, BHLHE40,
PRDM1, MEF2D, LAG3, SNU13, RET, PTPN7, DNASE1L3, OR2T7, HLA-DRB4, IGHV1-69, BLOC1S2, IL10, CD180, UNC119, GZMK, FGD2, TNFRSF4, PRR16, DNAJB6, CH17-39B16.5, SNX20, IGKV1-6, QRSL1P3, IGLV3-19, RP11-254B13.4,
RBM42, IGKV2D-30, STX11, LACTB, BLOC1S4, RP11-79P5.10, PITPNC1, FBXO6, IL4I1, CCR10, NELFE, FXYD5, IGKV6D-21, ADA, THAP3, RABAC1, NAPSB, SERPINH1, CD86, RRP12, P2RY14, SLC38A12, ANKRD44, CXCL10, IFIH1,
FKBP15, RUNX3, BRMS1, UBALD1, TMEM150A, OR7K1P, MS4A4A, ZNF331, HS3ST3B1, CARINH, GPR84, AUP1, NANOGP4, EIF4G2, OR7E100P, GPR31, S1PR3, TOR3A, SERTAD1, IGLV3-27, C3AR1, EMP3, YBX1P1, MED29, SRPRA
